# retinol metabolic pathway

Organism: Homo sapiens
Source: Rat Genome Database Pathway Ontology annotations
Evidence codes: EXP inferred from experiment; IEA electronic annotation; ISO sequence orthology; ISS sequence or structural similarity; TAS traceable author statement

Those reactions involving retinol, a fat-soluble vitamin that is the dietary form of vitamin A and is important for bone growth and in vision. Precursors of retinol such as carotenoid or retinyl esters are derived from diet and are converted to retinal and retinol, respectively.

Genes annotated directly (11):
- ABCA1 (ATP binding cassette subfamily A member 1): TAS PMID:21718801
- AKR1B10 (aldo-keto reductase family 1 member B10): TAS PMID:16970545; ISO PMID:20709016
- ALDH1A2 (aldehyde dehydrogenase 1 family member A2): EXP from SMPDB; IEA from KEGG; ISS PMID:12547725
- BCO1 (beta-carotene oxygenase 1): EXP from SMPDB; TAS PMID:21569862; TAS PMID:21718801; 1 more
- CD36 (CD36 molecule (CD36 blood group)): TAS PMID:21718801
- LRAT (lecithin retinol acyltransferase): EXP from SMPDB; TAS PMID:21718801; IEA from KEGG
- PLB1 (phospholipase B1): TAS PMID:21718801; ISO PMID:8117729
- PNLIP (pancreatic lipase): TAS PMID:21718801
- PNLIPRP2 (pancreatic lipase related protein 2 (gene/pseudogene)): TAS PMID:21718801
- RBP2 (retinol binding protein 2): TAS PMID:21718801
- SCARB1 (scavenger receptor class B member 1): TAS PMID:21718801

Genes annotated directly: EXP from SMPDB (11):
- HSP90B1 (heat shock protein 90 beta family member 1)
- AWAT1 (acyl-CoA wax alcohol acyltransferase 1)
- PDIA4 (protein disulfide isomerase family A member 4)
- DNAJB11 (DnaJ heat shock protein family (Hsp40) member B11)
- ERP29 (endoplasmic reticulum protein 29)
- PDIA2 (protein disulfide isomerase family A member 2)
- HYOU1 (hypoxia up-regulated 1)
- PPIB (peptidylprolyl isomerase B)
- SDF2L1 (stromal cell derived factor 2 like 1)
- HSPA5 (heat shock protein family A (Hsp70) member 5)
- PDIA6 (protein disulfide isomerase family A member 6)

Genes annotated directly: EXP from SMPDB; IEA from KEGG (23):
- ADH1A (alcohol dehydrogenase 1A (class I), alpha polypeptide)
- ALDH1A1 (aldehyde dehydrogenase 1 family member A1)
- CYP26A1 (cytochrome P450 family 26 subfamily A member 1)
- CYP2A13 (cytochrome P450 family 2 subfamily A member 13)
- CYP2A6 (cytochrome P450 family 2 subfamily A member 6)
- CYP2A7 (cytochrome P450 family 2 subfamily A member 7)
- CYP2B6 (cytochrome P450 family 2 subfamily B member 6)
- CYP3A4 (cytochrome P450 family 3 subfamily A member 4)
- CYP3A43 (cytochrome P450 family 3 subfamily A member 43)
- CYP3A5 (cytochrome P450 family 3 subfamily A member 5)
- CYP3A7 (cytochrome P450 family 3 subfamily A member 7)
- DGAT1 (diacylglycerol O-acyltransferase 1)
- DHRS3 (dehydrogenase/reductase 3)
- DHRS4 (dehydrogenase/reductase 4)
- DHRS9 (dehydrogenase/reductase 9)
- PNPLA4 (patatin like domain 4, phospholipase and triacylglycerol lipase)
- RDH11 (retinol dehydrogenase 11)
- RDH12 (retinol dehydrogenase 12)
- RDH16 (retinol dehydrogenase 16)
- RDH8 (retinol dehydrogenase 8)
- RETSAT (retinol saturase)
- RPE65 (retinoid isomerohydrolase RPE65)
- UGT1A1 (UDP glucuronosyltransferase family 1 member A1)

Genes annotated directly: IEA from KEGG (38):
ADH1B, ADH1C, ADH4, ADH5, ADH6, ADH7, AWAT2, CYP1A1, CYP1A2, CYP26B1, CYP26C1, CYP2C18, CYP2C19, CYP2C8, CYP2C9, CYP4A11, CYP4A22, DHRS4L2, RDH10, RDH5, UGT1A10, UGT1A3, UGT1A4, UGT1A5, UGT1A6,
UGT1A7, UGT1A8, UGT1A9, UGT2A1, UGT2A2, UGT2A3, UGT2B10, UGT2B11, UGT2B15, UGT2B17, UGT2B28, UGT2B4, UGT2B7

Identifier: PW:0000141
Parent terms: is a retinoid metabolic pathway
